# histone H2B deubiquitinase activity

Organism: Mus musculus
Source: Gene Ontology annotations
Aspect: molecular function
Evidence codes: IDA direct assay; IEA electronic annotation; ISO sequence orthology; ISS sequence or structural similarity

A histone deubiquitinase that cleaves ubiquitin from a histone H2B protein to which it is conjugated.

Genes annotated directly (5):
- Usp22 (ubiquitin specific peptidase 22): enables, IEA; ISO
- Usp3 (ubiquitin specific peptidase 3): enables, IEA; ISO
- Usp36 (ubiquitin specific peptidase 36): enables, IEA; ISO
- Usp49 (ubiquitin specific peptidase 49): enables, ISS; IEA; ISO
- Usp7 (ubiquitin specific peptidase 7): enables, IDA PMID:39868537

Identifier: GO:0140936
Parent terms: is a histone deubiquitinase activity
